Gene list: MP:0000556 abnormal hindlimb morphology
Species: Mus musculus
Database: Enrichr library MGI Mammalian Phenotype 2017
Set type: genes associated with a phenotype

Genes (53):
Adamts6, Agrn, Atp7a, Axin1, Cd47, Chd7, Chuk, Col11a1, Col2a1, Cyp26a1, Cyp26b1, Dkk1, Dlx5, Dlx6, Eif2ak3, Fmn1, Foxc1, Fzd3, Gdf11, Gli3, Grem1, Hic1, Hotair, Hoxd12, Hspg2,
Irf6, Kdf1, Lbx1, Lgi4, Lrp4, Lrp6, Map1b, Mindy1, Mysm1, Nabp2, Pax3, Pcsk5, Phex, Pkdcc, Psen1, Ripk4, Rnf13, Rspo2, Ryk, Satb2, Shh, Smoc1, Sp8, Tbx3, Thbs1,
Uchl1, Wnt7a, Zbtb16
